Set: toll-like receptor signaling pathway (GO:0002224)
Species: Danio rerio
Database: FishEnrichr library GO Biological Process GeneRIF Predicted zscore
Set type: genes predicted for the term from their co-expression with genes already linked to it

Genes (48):
abrab, aicda, asic1a, avpr1ab, cd180, cebpa, cldn15lb, csf3a, cxcl11.8, cxcl8a, cxcr2, cybb, egfra, elovl5, fgf23, gcgrb, gdnfa, ifng1r, il1b, il4r.1, il6st, klf2b, LOC100149700, lyn, mboat4,
mmp13a.1, mpx, mtf1, mul2, nr5a1a, pcdh15a, pmaip1, pth4, rac2, scinlb, scube1, selp, smad3a, spi1b, tfpi2, tgfb1a, tlr3, tlr5a, tlr5b, tnfa, tnfb, tnfrsf1a, wasb
